Gene set: KIR3DS1
Species: Homo sapiens
Database: Harmonizome dataset Pathway Commons Protein-Protein Interactions
Description: killer cell immunoglobulin-like receptor, three domains, short cytoplasmic tail, 1. Killer cell immunoglobulin-like receptors (KIRs) are transmembrane glycoproteins expressed by natural killer cells and subsets of T cells. The KIR genes are polymorphic and highly homologous and they are found in a cluster on chromosome 19q13.4 within the 1 Mb leukocyte receptor complex (LRC). The gene content of the KIR gene cluster varies among haplotypes, although several "framework" genes are found in all haplotypes (KIR3DL3, KIR3DP1, KIR3DL4, KIR3DL2). The KIR proteins are classified by the number of extracellular immunoglobulin domains (2D or 3D) and by whether they have a long (L) or short (S) cytoplasmic domain. KIR proteins with the long cytoplasmic domain transduce inhibitory signals upon ligand binding via an immune tyrosine-based inhibitory motif (ITIM), while KIR proteins with the short cytoplasmic domain lack the ITIM motif and instead associate with the TYRO protein tyrosine kinase binding protein to transduce activating signals. The ligands for several KIR proteins are subsets of HLA class I molecules; thus, KIR proteins are thought to play an important role in regulation of the immune response. Alternatively spliced transcript variants encoding different isoforms have been found for this gene. [provided by RefSeq, Aug 2013] (NCBI Entrez Gene Database, 3813)
Link: http://www.ncbi.nlm.nih.gov/gene/3813
Set type: interacting protein
Association: protein-protein associations from low-throughput or high-throughput protein-protein interaction data
Measurement: association by data aggregation

Genes (1):
TYROBP
